Microtubule-associated protein tau phosphorylation (MAPT p)
Therapeutic Target Database, patented-recorded target

Gene: MAPT
Synonyms: tau phosphorylation; Paired helical filamenttau phosphorylation; Paired helical filament-tau phosphorylation; PHFtau; PHF-tau; Neurofibrillary tangle protein phosphorylation; MTBT1 phosphorylation; MAPTL phosphorylation
Function: The C-terminus binds axonal microtubules while the N-terminus binds neural plasma membrane components, suggesting that tau functions as a linker protein between both. Axonal polarity is predetermined by TAU/MAPT localization (in the neuronal cell) in the domain of the cell body defined by the centrosome. The short isoforms allow plasticity of the cytoskeleton whereas the longer isoforms may preferentially play a role in its stabilization. Promotes microtubule assembly and stability, and might be involved in the establishment and maintenance of neuronal polarity.

Drugs by highest clinical status
Patented: PMID28766366-Compound-Scheme22Middle (inhibitor)
